Organism: Mus musculus
Source: miEAA, GO Annotations indirect mature

microRNAs (52):
- mmu-let-7b-5p
- mmu-miR-1192
- mmu-miR-1199-5p
- mmu-miR-1224-5p
- mmu-miR-124-3p
- mmu-miR-136-5p
- mmu-miR-155-5p
- mmu-miR-17-5p
- mmu-miR-1843a-5p
- mmu-miR-1967
- mmu-miR-19b-3p
- mmu-miR-1b-5p
- mmu-miR-223-3p
- mmu-miR-26a-5p
- mmu-miR-290a-5p
- mmu-miR-292a-5p
- mmu-miR-297b-3p
- mmu-miR-298-5p
- mmu-miR-301b-3p
- mmu-miR-3109-3p
- mmu-miR-329-3p
- mmu-miR-340-3p
- mmu-miR-362-3p
- mmu-miR-377-3p
- mmu-miR-425-5p
- mmu-miR-451a
- mmu-miR-466a-3p
- mmu-miR-466b-3p
- mmu-miR-466c-3p
- mmu-miR-466d-3p
- mmu-miR-466e-3p
- mmu-miR-466f-3p
- mmu-miR-466i-3p
- mmu-miR-466l-3p
- mmu-miR-466m-3p
- mmu-miR-466n-3p
- mmu-miR-466o-3p
- mmu-miR-466p-3p
- mmu-miR-466q
- mmu-miR-467f
- mmu-miR-467g
- mmu-miR-495-3p
- mmu-miR-5101
- mmu-miR-541-5p
- mmu-miR-669c-3p
- mmu-miR-669m-3p
- mmu-miR-706
- mmu-miR-709
- mmu-miR-742-3p
- mmu-miR-758-3p
- mmu-miR-7b-5p
- mmu-miR-9-5p

microRNA set: apoptotic process involved in development (GO:1902742)
